microRNA set: EP300
Species: Homo sapiens
Database: miEAA, TransmiR Transcription factors precursor

microRNAs (1252):
hsa-mir-1302-7, hsa-mir-340, hsa-mir-4276, hsa-mir-4695, hsa-mir-5006, hsa-mir-6086, hsa-mir-635, hsa-mir-3167, hsa-mir-6790, hsa-mir-6752, hsa-mir-3911, hsa-mir-7856, hsa-mir-619, hsa-mir-3912, hsa-mir-9898, hsa-mir-365b, hsa-mir-4503, hsa-mir-7855, hsa-mir-145, hsa-mir-3198-1, hsa-mir-4301, hsa-mir-3938, hsa-mir-558, hsa-mir-3917, hsa-mir-4270,
hsa-mir-608, hsa-mir-3159, hsa-mir-4749, hsa-mir-1322, hsa-mir-5692c-2, hsa-mir-1205, hsa-mir-658, hsa-mir-3675, hsa-mir-3184, hsa-mir-3615, hsa-mir-8085, hsa-mir-4287, hsa-mir-5571, hsa-mir-3677, hsa-mir-30b, hsa-mir-3119-2, hsa-mir-3124, hsa-mir-6762, hsa-mir-6829, hsa-mir-6719, hsa-mir-548v, hsa-mir-6801, hsa-mir-6804, hsa-mir-4515, hsa-mir-759,
hsa-mir-1184-1, hsa-mir-8075, hsa-mir-148b, hsa-mir-6868, hsa-mir-25, hsa-mir-5087, hsa-mir-367, hsa-mir-3654, hsa-mir-12122, hsa-mir-3929, hsa-mir-12118, hsa-mir-181c, hsa-mir-7-1, hsa-mir-6728, hsa-mir-3926-2, hsa-mir-3622b, hsa-mir-769, hsa-mir-6820, hsa-mir-375, hsa-mir-4518, hsa-mir-661, hsa-mir-210, hsa-mir-7114, hsa-let-7i, hsa-mir-4293,
hsa-mir-4686, hsa-mir-6800, hsa-mir-23c, hsa-mir-6824, hsa-mir-3177, hsa-mir-885, hsa-mir-4804, hsa-mir-3689b, hsa-mir-4790, hsa-mir-553, hsa-mir-4667, hsa-mir-6867, hsa-mir-95, hsa-mir-218-1, hsa-mir-1269b, hsa-mir-6881, hsa-mir-6807, hsa-mir-639, hsa-mir-4747, hsa-mir-4256, hsa-mir-548at, hsa-mir-6835, hsa-mir-6837, hsa-mir-5195, hsa-mir-7110,
hsa-mir-3910-2, hsa-mir-603, hsa-mir-100, hsa-mir-3613, hsa-mir-766, hsa-mir-3611, hsa-mir-548t, hsa-mir-17, hsa-mir-3662, hsa-mir-6758, hsa-mir-548h-5, hsa-mir-5092, hsa-mir-6791, hsa-mir-5189, hsa-mir-4724, hsa-mir-1268b, hsa-mir-4292, hsa-mir-5700, hsa-mir-3153, hsa-mir-6771, hsa-mir-4735, hsa-mir-4722, hsa-mir-219a-1, hsa-mir-1256, hsa-mir-4645,
hsa-mir-6075, hsa-mir-1290, hsa-mir-580, hsa-mir-1227, hsa-mir-4310, hsa-mir-4296, hsa-mir-184, hsa-mir-3684, hsa-mir-12123, hsa-mir-10393, hsa-mir-645, hsa-mir-22, hsa-mir-5708, hsa-mir-620, hsa-mir-613, hsa-mir-942, hsa-mir-6810, hsa-mir-4654, hsa-mir-5587, hsa-mir-555, hsa-mir-12124, hsa-mir-6502, hsa-mir-6763, hsa-mir-6872, hsa-mir-634,
hsa-mir-7848, hsa-mir-6782, hsa-mir-4308, hsa-mir-7703, hsa-mir-6743, hsa-mir-4641, hsa-mir-6510, hsa-mir-6072, hsa-mir-6834, hsa-mir-3192, hsa-mir-6770-1, hsa-mir-3973, hsa-mir-6781, hsa-mir-3180-5, hsa-mir-6715b, hsa-mir-761, hsa-mir-4517, hsa-mir-18b, hsa-mir-744, hsa-mir-126, hsa-mir-4760, hsa-mir-373, hsa-mir-548o, hsa-mir-302b, hsa-mir-3945,
hsa-mir-4500, hsa-mir-5192, hsa-mir-617, hsa-mir-4457, hsa-mir-6811, hsa-mir-3975, hsa-mir-6849, hsa-mir-199b, hsa-mir-4673, hsa-mir-6850, hsa-mir-3202-2, hsa-mir-4312, hsa-mir-532, hsa-mir-320b-2, hsa-mir-548d-1, hsa-mir-183, hsa-mir-3936, hsa-mir-1915, hsa-mir-4660, hsa-mir-548aw, hsa-mir-5707, hsa-mir-7107, hsa-mir-19a, hsa-mir-4470, hsa-mir-4691,
hsa-mir-29c, hsa-mir-1278, hsa-mir-548f-5, hsa-mir-3651, hsa-mir-6746, hsa-mir-1238, hsa-mir-548al, hsa-mir-196a-1, hsa-mir-3926-1, hsa-mir-7159, hsa-mir-6165, hsa-mir-6133, hsa-mir-1282, hsa-mir-3196, hsa-mir-4685, hsa-mir-1183, hsa-mir-579, hsa-mir-139, hsa-mir-12119, hsa-mir-6859-1, hsa-mir-5705, hsa-mir-409, hsa-mir-1200, hsa-mir-3940, hsa-mir-7111,
hsa-mir-6766, hsa-mir-5588, hsa-mir-330, hsa-mir-6742, hsa-mir-4780, hsa-mir-6851, hsa-mir-874, hsa-mir-6862-2, hsa-mir-3137, hsa-mir-4472-2, hsa-mir-4530, hsa-mir-4753, hsa-mir-4765, hsa-mir-4435-2, hsa-mir-7973-1, hsa-mir-4523, hsa-mir-6511a-1, hsa-mir-1293, hsa-mir-4511, hsa-mir-3085, hsa-mir-6747, hsa-mir-3944, hsa-mir-1972-1, hsa-mir-3133, hsa-mir-486-1,
hsa-mir-2682, hsa-mir-6084, hsa-mir-6890, hsa-mir-4486, hsa-mir-4764, hsa-mir-3160-1, hsa-mir-3170, hsa-mir-6888, hsa-mir-181b-1, hsa-mir-939, hsa-mir-711, hsa-mir-4727, hsa-mir-12136, hsa-mir-455, hsa-mir-1292, hsa-mir-4730, hsa-mir-6833, hsa-mir-4251, hsa-mir-101-2, hsa-mir-6876, hsa-mir-1207, hsa-mir-4796, hsa-mir-4435-1, hsa-mir-3622a, hsa-mir-219a-2,
hsa-mir-1307, hsa-mir-548z, hsa-mir-548h-3, hsa-mir-4450, hsa-mir-6832, hsa-mir-144, hsa-mir-6775, hsa-mir-1178, hsa-mir-125b-1, hsa-mir-1304, hsa-mir-550a-3, hsa-mir-7-3, hsa-mir-2114, hsa-let-7e, hsa-mir-636, hsa-mir-873, hsa-mir-4666a, hsa-mir-3680-2, hsa-mir-150, hsa-mir-20b, hsa-mir-3180-1, hsa-mir-4440, hsa-mir-6738, hsa-mir-548ag-2, hsa-mir-5196,
hsa-mir-4437, hsa-mir-181a-2, hsa-mir-6892, hsa-mir-4721, hsa-mir-4644, hsa-mir-6838, hsa-mir-6836, hsa-mir-3943, hsa-mir-4493, hsa-mir-4740, hsa-mir-548l, hsa-mir-4438, hsa-mir-6847, hsa-mir-5193, hsa-mir-188, hsa-mir-656, hsa-mir-4720, hsa-mir-4471, hsa-mir-3652, hsa-mir-2278, hsa-mir-6802, hsa-mir-3689a, hsa-mir-5572, hsa-mir-15b, hsa-mir-6854,
hsa-mir-218-2, hsa-mir-4458, hsa-mir-451a, hsa-mir-572, hsa-mir-8086, hsa-mir-2681, hsa-mir-4745, hsa-mir-611, hsa-mir-5683, hsa-mir-198, hsa-mir-1285-1, hsa-mir-27a, hsa-mir-6883, hsa-mir-301b, hsa-mir-11401, hsa-mir-1237, hsa-mir-125a, hsa-mir-936, hsa-mir-6078, hsa-mir-10394, hsa-mir-16-1, hsa-mir-129-1, hsa-mir-377, hsa-mir-1244-1, hsa-mir-4485,
hsa-mir-6813, hsa-mir-4783, hsa-mir-4477b, hsa-mir-616, hsa-mir-3689d-2, hsa-mir-3152, hsa-mir-4436b-1, hsa-mir-4449, hsa-mir-125b-2, hsa-mir-320b-1, hsa-mir-3189, hsa-mir-637, hsa-mir-4522, hsa-mir-6798, hsa-mir-3138, hsa-mir-6871, hsa-mir-5088, hsa-mir-6852, hsa-mir-6853, hsa-mir-4432, hsa-mir-3180-2, hsa-mir-627, hsa-mir-301a, hsa-mir-4803, hsa-mir-549a,
hsa-mir-4743, hsa-mir-124-3, hsa-mir-196a-2, hsa-mir-6825, hsa-mir-3145, hsa-mir-3960, hsa-mir-4418, hsa-mir-1277, hsa-mir-596, hsa-mir-24-2, hsa-mir-9-1, hsa-mir-6816, hsa-mir-1234, hsa-mir-3122, hsa-mir-544a, hsa-mir-4499, hsa-mir-1245b, hsa-mir-3064, hsa-mir-4794, hsa-mir-372, hsa-mir-4420, hsa-mir-378e, hsa-mir-3688-2, hsa-mir-6814, hsa-mir-6840,
hsa-mir-6761, hsa-mir-561, hsa-mir-1302-9, hsa-mir-4757, hsa-mir-8066, hsa-mir-362, hsa-mir-4307, hsa-mir-1184-2, hsa-mir-569, hsa-mir-4284, hsa-mir-4714, hsa-mir-6509, hsa-mir-9986, hsa-mir-181a-1, hsa-mir-548ar, hsa-mir-4754, hsa-mir-1247, hsa-mir-7853, hsa-mir-4752, hsa-mir-4688, hsa-mir-3178, hsa-mir-3202-1, hsa-mir-6880, hsa-mir-4492, hsa-mir-597,
hsa-mir-1910, hsa-mir-6783, hsa-mir-214, hsa-mir-6764, hsa-mir-6861, hsa-mir-889, hsa-mir-410, hsa-mir-588, hsa-mir-1296, hsa-mir-4442, hsa-mir-675, hsa-mir-618, hsa-mir-7852, hsa-mir-3650, hsa-mir-4787, hsa-mir-1179, hsa-mir-3115, hsa-mir-3193, hsa-mir-6864, hsa-mir-140, hsa-mir-4496, hsa-mir-3913-2, hsa-mir-3151, hsa-mir-6744, hsa-mir-5787,
hsa-mir-6843, hsa-mir-4317, hsa-mir-609, hsa-mir-4672, hsa-mir-3161, hsa-mir-4696, hsa-mir-876, hsa-mir-6071, hsa-mir-5003, hsa-mir-10400, hsa-mir-200b, hsa-mir-3176, hsa-mir-16-2, hsa-mir-342, hsa-mir-589, hsa-mir-3157, hsa-mir-4773-1, hsa-mir-6716, hsa-mir-612, hsa-mir-6745, hsa-mir-6779, hsa-mir-643, hsa-mir-1914, hsa-mir-3690-2, hsa-mir-3146,
hsa-mir-4736, hsa-mir-4280, hsa-mir-33b, hsa-mir-1343, hsa-mir-4468, hsa-mir-664a, hsa-mir-135b, hsa-mir-7160, hsa-mir-6715a, hsa-mir-3180-3, hsa-mir-6823, hsa-mir-6856, hsa-mir-548j, hsa-mir-302c, hsa-mir-6753, hsa-mir-103a-1, hsa-mir-662, hsa-mir-195, hsa-mir-1228, hsa-mir-1909, hsa-mir-1255b-1, hsa-mir-3183, hsa-mir-6739, hsa-mir-3143, hsa-mir-1263,
hsa-mir-1825, hsa-mir-3610, hsa-mir-6803, hsa-mir-3666, hsa-mir-378j, hsa-mir-621, hsa-mir-4639, hsa-mir-6772, hsa-mir-3668, hsa-mir-581, hsa-mir-4466, hsa-mir-4779, hsa-mir-4281, hsa-mir-3657, hsa-mir-592, hsa-mir-550b-1, hsa-mir-4488, hsa-mir-655, hsa-mir-1291, hsa-mir-412, hsa-mir-3164, hsa-mir-1273h, hsa-mir-1288, hsa-mir-5703, hsa-mir-3191,
hsa-mir-4467, hsa-mir-6741, hsa-mir-4674, hsa-mir-3909, hsa-mir-4748, hsa-mir-941-2, hsa-mir-7976, hsa-mir-582, hsa-mir-5188, hsa-mir-8089, hsa-mir-92a-1, hsa-mir-6769b, hsa-mir-3134, hsa-mir-302a, hsa-mir-3620, hsa-mir-6736, hsa-mir-646, hsa-mir-3126, hsa-mir-346, hsa-mir-6882, hsa-mir-103a-2, hsa-mir-5001, hsa-mir-4489, hsa-mir-4295, hsa-mir-10525,
hsa-mir-6885, hsa-mir-4797, hsa-mir-6848, hsa-mir-4640, hsa-mir-4647, hsa-mir-1236, hsa-mir-6831, hsa-mir-4427, hsa-mir-492, hsa-mir-4726, hsa-mir-5191, hsa-mir-6799, hsa-mir-200a, hsa-mir-6511b-1, hsa-mir-647, hsa-mir-502, hsa-mir-3120, hsa-mir-6767, hsa-mir-1225, hsa-mir-6794, hsa-mir-2355, hsa-mir-1302-8, hsa-mir-563, hsa-mir-1908, hsa-mir-4802,
hsa-mir-6515, hsa-mir-6506, hsa-mir-4774, hsa-mir-5584, hsa-mir-606, hsa-mir-650, hsa-mir-1539, hsa-mir-4665, hsa-mir-4315-2, hsa-mir-2277, hsa-mir-4266, hsa-mir-6785, hsa-mir-6887, hsa-mir-3682, hsa-mir-4687, hsa-mir-548ah, hsa-mir-6787, hsa-mir-1537, hsa-mir-6822, hsa-mir-4786, hsa-mir-562, hsa-mir-3942, hsa-mir-4767, hsa-mir-200c, hsa-mir-6756,
hsa-mir-106b, hsa-mir-3188, hsa-mir-23a, hsa-mir-4800, hsa-mir-4751, hsa-mir-4742, hsa-mir-499a, hsa-mir-10398, hsa-mir-4484, hsa-mir-5698, hsa-mir-1255b-2, hsa-mir-99a, hsa-mir-922, hsa-mir-9902-2, hsa-mir-181b-2, hsa-mir-4729, hsa-mir-548bb, hsa-mir-7845, hsa-mir-571, hsa-mir-1233-2, hsa-mir-3661, hsa-mir-604, hsa-mir-4785, hsa-mir-6889, hsa-mir-3649,
hsa-mir-548h-2, hsa-mir-3135a, hsa-mir-363, hsa-mir-576, hsa-mir-4538, hsa-mir-199a-2, hsa-mir-9902-1, hsa-mir-1284, hsa-mir-3142, hsa-mir-23b, hsa-mir-6070, hsa-mir-5091, hsa-mir-624, hsa-mir-223, hsa-mir-4999, hsa-mir-361, hsa-mir-7108, hsa-mir-4676, hsa-mir-551b, hsa-mir-365a, hsa-mir-4520-2, hsa-mir-4501, hsa-mir-6731, hsa-mir-3939, hsa-mir-4322,
hsa-mir-1243, hsa-mir-3190, hsa-mir-551a, hsa-mir-3928, hsa-mir-941-4, hsa-mir-298, hsa-mir-1469, hsa-mir-4716, hsa-mir-539, hsa-mir-6805, hsa-mir-4761, hsa-mir-4642, hsa-mir-6857, hsa-mir-4690, hsa-mir-18a, hsa-mir-6773, hsa-mir-649, hsa-mir-6844, hsa-mir-7847, hsa-mir-3689f, hsa-mir-4663, hsa-mir-4274, hsa-mir-10526, hsa-mir-6895, hsa-mir-640,
hsa-mir-12115, hsa-mir-4646, hsa-mir-1248, hsa-mir-335, hsa-mir-585, hsa-mir-6859-3, hsa-mir-194-2, hsa-mir-10395, hsa-mir-186, hsa-mir-4669, hsa-mir-6081, hsa-mir-26b, hsa-mir-4756, hsa-mir-3155a, hsa-mir-6780b, hsa-mir-3174, hsa-mir-1281, hsa-mir-1252, hsa-mir-1255a, hsa-mir-4732, hsa-mir-6877, hsa-mir-4637, hsa-mir-8072, hsa-mir-4733, hsa-mir-4784,
hsa-mir-325, hsa-mir-27b, hsa-mir-760, hsa-mir-3175, hsa-mir-548o-2, hsa-mir-937, hsa-mir-8057, hsa-mir-4636, hsa-mir-4519, hsa-mir-6894, hsa-mir-182, hsa-mir-548av, hsa-mir-4701, hsa-mir-34a, hsa-mir-1976, hsa-mir-3678, hsa-mir-4755, hsa-mir-3618, hsa-mir-500b, hsa-mir-211, hsa-mir-6778, hsa-mir-146a, hsa-mir-6860, hsa-mir-10523, hsa-mir-12114,
hsa-mir-10399, hsa-mir-1262, hsa-mir-6777, hsa-mir-4709, hsa-mir-4434, hsa-mir-30a, hsa-mir-7152, hsa-mir-155, hsa-mir-20a, hsa-mir-6893, hsa-mir-7106, hsa-mir-6759, hsa-mir-4439, hsa-mir-7706, hsa-mir-3136, hsa-mir-642a, hsa-mir-3907, hsa-mir-4771-2, hsa-mir-4453, hsa-mir-921, hsa-mir-151a, hsa-mir-550b-2, hsa-mir-6873, hsa-mir-3197, hsa-mir-6796,
hsa-mir-3139, hsa-mir-4540, hsa-mir-632, hsa-mir-7850, hsa-mir-3689c, hsa-mir-30e, hsa-mir-4285, hsa-mir-548c, hsa-mir-607, hsa-mir-138-1, hsa-mir-5582, hsa-mir-6503, hsa-mir-4658, hsa-mir-4506, hsa-mir-4705, hsa-mir-10a, hsa-mir-1538, hsa-mir-550a-2, hsa-mir-11181, hsa-mir-148a, hsa-mir-548u, hsa-mir-2909, hsa-mir-4495, hsa-mir-4498, hsa-mir-203b,
hsa-mir-6826, hsa-mir-324, hsa-mir-3646, hsa-mir-6846, hsa-mir-429, hsa-mir-5090, hsa-mir-296, hsa-mir-130a, hsa-mir-6508, hsa-mir-4777, hsa-mir-4507, hsa-mir-345, hsa-mir-4252, hsa-mir-6788, hsa-mir-3605, hsa-mir-3186, hsa-mir-591, hsa-mir-6819, hsa-mir-944, hsa-mir-3918, hsa-mir-6077, hsa-mir-3199-2, hsa-mir-422a, hsa-let-7a-3, hsa-mir-6726,
hsa-mir-133a-2, hsa-mir-99b, hsa-mir-4633, hsa-mir-629, hsa-mir-4482, hsa-mir-7112, hsa-mir-1181, hsa-mir-4514, hsa-mir-6815, hsa-mir-6817, hsa-mir-568, hsa-mir-3941, hsa-let-7c, hsa-mir-6717, hsa-mir-7844, hsa-mir-3648-2, hsa-mir-1185-2, hsa-mir-3621, hsa-mir-454, hsa-mir-1302-10, hsa-mir-3908, hsa-let-7a-2, hsa-mir-6750, hsa-mir-638, hsa-mir-5687,
hsa-mir-4315-1, hsa-mir-505, hsa-mir-641, hsa-mir-6501, hsa-mir-6855, hsa-mir-4479, hsa-mir-6073, hsa-mir-7846, hsa-mir-1185-1, hsa-mir-4526, hsa-mir-4725, hsa-mir-500a, hsa-mir-4329, hsa-mir-146b, hsa-mir-143, hsa-mir-3606, hsa-mir-2467, hsa-mir-6776, hsa-mir-3660, hsa-mir-1303, hsa-mir-1208, hsa-mir-12116, hsa-mir-3181, hsa-mir-7113, hsa-mir-4710,
hsa-mir-5581, hsa-mir-4723, hsa-let-7b, hsa-mir-185, hsa-mir-4766, hsa-mir-28, hsa-mir-4678, hsa-mir-1226, hsa-mir-1289-1, hsa-mir-19b-2, hsa-mir-4769, hsa-mir-8082, hsa-mir-212, hsa-mir-216a, hsa-mir-215, hsa-mir-6784, hsa-mir-1276, hsa-mir-3913-1, hsa-mir-4659b, hsa-mir-6884, hsa-mir-4476, hsa-mir-320a, hsa-mir-6735, hsa-mir-4680, hsa-mir-1204,
hsa-mir-6079, hsa-mir-30d, hsa-mir-6866, hsa-mir-3150b, hsa-mir-935, hsa-mir-3154, hsa-mir-3194, hsa-mir-1249, hsa-mir-659, hsa-mir-4463, hsa-mir-4772, hsa-mir-4490, hsa-mir-6751, hsa-mir-132, hsa-mir-3935, hsa-mir-5697, hsa-mir-5684, hsa-mir-6797, hsa-mir-6754, hsa-mir-6516, hsa-mir-3692, hsa-mir-5187, hsa-mir-320e, hsa-mir-1206, hsa-mir-6839,
hsa-mir-130b, hsa-mir-4304, hsa-mir-877, hsa-mir-4508, hsa-mir-15a, hsa-mir-548a-3, hsa-mir-614, hsa-mir-3162, hsa-mir-8055, hsa-mir-5093, hsa-mir-4258, hsa-mir-92a-2, hsa-mir-10397, hsa-mir-4529, hsa-mir-6505, hsa-mir-203a, hsa-mir-938, hsa-mir-5094, hsa-mir-6732, hsa-mir-1-1, hsa-mir-8064, hsa-mir-6734, hsa-mir-5585, hsa-mir-3609, hsa-mir-4798,
hsa-mir-628, hsa-mir-6737, hsa-mir-548b, hsa-mir-4537, hsa-mir-578, hsa-mir-8078, hsa-mir-369, hsa-mir-6722, hsa-mir-1224, hsa-mir-4260, hsa-mir-3117, hsa-mir-4525, hsa-mir-19b-1, hsa-mir-6090, hsa-mir-6863, hsa-mir-5194, hsa-mir-4316, hsa-mir-943, hsa-mir-3664, hsa-mir-924, hsa-mir-941-1, hsa-mir-1251, hsa-mir-6874, hsa-mir-4700, hsa-mir-3686,
hsa-mir-487b, hsa-mir-3614, hsa-mir-1180, hsa-mir-4451, hsa-mir-484, hsa-mir-3158-1, hsa-mir-4795, hsa-mir-4655, hsa-mir-1827, hsa-mir-4750, hsa-mir-4441, hsa-mir-12132, hsa-mir-548e, hsa-mir-4512, hsa-mir-26a-1, hsa-mir-7702, hsa-mir-3129, hsa-mir-6870, hsa-mir-708, hsa-mir-5696, hsa-mir-2117, hsa-mir-3915, hsa-mir-2861, hsa-mir-6132, hsa-mir-12128,
hsa-mir-4524a, hsa-mir-12135, hsa-mir-3150a, hsa-mir-4728, hsa-mir-4257, hsa-mir-24-1, hsa-mir-6806, hsa-mir-6733, hsa-mir-12117, hsa-mir-1306, hsa-mir-12130, hsa-mir-33a, hsa-mir-3925, hsa-mir-1287, hsa-mir-6865, hsa-mir-3165, hsa-mir-6514, hsa-mir-4668, hsa-mir-559, hsa-mir-1260b, hsa-mir-193a, hsa-mir-190a, hsa-mir-941-5, hsa-mir-5694, hsa-mir-4469,
hsa-mir-326, hsa-mir-3674, hsa-mir-6886, hsa-mir-762, hsa-mir-3200, hsa-mir-378d-2, hsa-mir-671, hsa-mir-3680-1, hsa-mir-1302-11, hsa-mir-193b, hsa-mir-5695, hsa-mir-4741, hsa-mir-6818, hsa-mir-199a-1, hsa-mir-4534, hsa-mir-5706, hsa-mir-4487, hsa-mir-6124, hsa-mir-6809, hsa-mir-3919, hsa-mir-8074, hsa-mir-4648, hsa-mir-8084, hsa-mir-194-1, hsa-mir-5197,
hsa-mir-4480, hsa-mir-7162, hsa-mir-548d-2, hsa-mir-4635, hsa-mir-6869, hsa-mir-4520-1, hsa-mir-4659a, hsa-mir-3671, hsa-mir-302d, hsa-mir-1913, hsa-mir-4504, hsa-mir-501, hsa-mir-548aa-2, hsa-mir-1245a, hsa-mir-4422, hsa-mir-4444-1, hsa-mir-3690-1, hsa-mir-626, hsa-mir-5010, hsa-mir-625, hsa-mir-1184-3, hsa-mir-8062, hsa-mir-3655, hsa-mir-4268, hsa-mir-1229,
hsa-mir-6878, hsa-mir-6793, hsa-mir-940, hsa-mir-4681, hsa-mir-6749, hsa-mir-4632, hsa-mir-5089, hsa-mir-1302-4, hsa-mir-4657, hsa-mir-4734, hsa-mir-7704, hsa-mir-192, hsa-mir-4306, hsa-mir-7705, hsa-mir-106a, hsa-mir-92b, hsa-mir-550a-1, hsa-mir-544b, hsa-mir-3681, hsa-mir-6774, hsa-mir-32, hsa-mir-4793, hsa-mir-96, hsa-mir-6757, hsa-mir-4708,
hsa-mir-4763, hsa-mir-4799, hsa-mir-4452, hsa-mir-586, hsa-mir-6529, hsa-mir-5190, hsa-mir-554, hsa-mir-4684, hsa-mir-137, hsa-mir-548ap, hsa-mir-3616, hsa-mir-4652, hsa-mir-3658, hsa-mir-8077, hsa-mir-4738, hsa-mir-644a, hsa-mir-1294, hsa-mir-4651, hsa-mir-339, hsa-mir-3667, hsa-mir-8079, hsa-mir-4263, hsa-mir-3140, hsa-mir-3163, hsa-mir-451b,
hsa-mir-6842, hsa-mir-12120, hsa-mir-1286, hsa-mir-642b, hsa-mir-1302-5, hsa-mir-5004, hsa-mir-1843, hsa-mir-142, hsa-mir-7973-2, hsa-mir-7-2, hsa-mir-6821, hsa-mir-4513, hsa-mir-10396a, hsa-mir-3691, hsa-mir-4762, hsa-mir-135a-2, hsa-mir-4758, hsa-mir-6862-1, hsa-mir-3921, hsa-mir-595, hsa-mir-1470, hsa-mir-4707, hsa-mir-6875, hsa-mir-6748, hsa-mir-4265,
hsa-mir-6770-3, hsa-mir-4326, hsa-mir-548ac, hsa-mir-2110, hsa-mir-3131, hsa-mir-107, hsa-mir-6730, hsa-mir-5702, hsa-mir-12127, hsa-mir-4446, hsa-mir-4328, hsa-mir-425, hsa-mir-3166, hsa-mir-191, hsa-mir-3922, hsa-mir-4781, hsa-mir-6830, hsa-mir-630, hsa-mir-3689e, hsa-mir-7854, hsa-mir-181d, hsa-mir-548s, hsa-mir-4429, hsa-mir-7849, hsa-mir-1266,
hsa-mir-101-1, hsa-mir-648, hsa-mir-3130-2, hsa-mir-6879, hsa-mir-4269, hsa-mir-4706, hsa-mir-3074, hsa-mir-933, hsa-mir-6789, hsa-mir-4539, hsa-mir-21, hsa-mir-587, hsa-mir-4298, hsa-mir-6780a, hsa-mir-583, hsa-mir-4259, hsa-mir-2116, hsa-mir-6786, hsa-mir-5047, hsa-mir-3173, hsa-mir-3116-1, hsa-mir-6812, hsa-mir-9851, hsa-mir-5680, hsa-mir-4521,
hsa-mir-7109, hsa-mir-6740, hsa-mir-601, hsa-mir-3934, hsa-mir-93, hsa-mir-7156, hsa-mir-10522, hsa-mir-548aq, hsa-mir-623, hsa-mir-590, hsa-mir-128-1, hsa-mir-8063, hsa-mir-3121, hsa-mir-3972, hsa-mir-8073, hsa-mir-564, hsa-mir-5692b, hsa-mir-7974, hsa-mir-6504, hsa-mir-6755, hsa-mir-6125, hsa-mir-423, hsa-mir-5009, hsa-mir-149, hsa-mir-663a,
hsa-mir-6499, hsa-mir-6729, hsa-mir-6769a, hsa-mir-3148, hsa-mir-4744, hsa-mir-660, hsa-mir-3619, hsa-mir-6721, hsa-mir-541, hsa-mir-1302-3, hsa-mir-4477a, hsa-mir-6827, hsa-mir-7161, hsa-let-7g, hsa-mir-6080, hsa-mir-1271, hsa-mir-4448, hsa-mir-593, hsa-mir-1302-2, hsa-mir-4425, hsa-mir-4638, hsa-mir-7150, hsa-mir-6512, hsa-mir-371a, hsa-mir-4289,
hsa-mir-497, hsa-mir-3689d-1, hsa-mir-4677, hsa-mir-6513, hsa-mir-4782, hsa-mir-10392, hsa-mir-153-2, hsa-mir-378d-1, hsa-mir-570, hsa-mir-3198-2, hsa-mir-4505, hsa-mir-12121, hsa-mir-30c-1, hsa-mir-128-2, hsa-mir-584, hsa-mir-141, hsa-mir-5690, hsa-mir-381, hsa-mir-378h, hsa-mir-941-3, hsa-mir-3714, hsa-mir-4320, hsa-mir-1203, hsa-mir-3128, hsa-mir-4653,
hsa-mir-556, hsa-mir-29b-2
